# Melanogenesis

Organism: Homo sapiens
Source: miEAA, KEGG mature

microRNAs (1427):
hsa-miR-4668-5p, hsa-miR-3177-3p, hsa-miR-6807-3p, hsa-miR-6868-3p, hsa-miR-5089-5p, hsa-miR-6843-3p, hsa-miR-4796-3p, hsa-miR-320c, hsa-miR-4423-5p, hsa-miR-3614-3p, hsa-miR-548aq-3p, hsa-miR-1910-5p, hsa-miR-5706, hsa-miR-7113-5p, hsa-miR-603, hsa-miR-7854-3p, hsa-miR-6513-5p, hsa-miR-2113, hsa-miR-4488, hsa-miR-513a-5p, hsa-miR-2467-3p, hsa-miR-548f-3p, hsa-miR-3609, hsa-miR-34a-3p, hsa-miR-302d-3p,
hsa-miR-4723-5p, hsa-miR-4477a, hsa-miR-4500, hsa-miR-18b-3p, hsa-miR-1324, hsa-miR-6837-5p, hsa-miR-3180-5p, hsa-miR-4477b, hsa-miR-548aj-3p, hsa-miR-3927-5p, hsa-let-7c-5p, hsa-miR-4649-3p, hsa-miR-4659a-5p, hsa-miR-138-5p, hsa-miR-3689b-3p, hsa-miR-199a-5p, hsa-miR-200a-5p, hsa-miR-6814-3p, hsa-miR-34b-5p, hsa-miR-6756-5p, hsa-miR-636, hsa-miR-190b-5p, hsa-miR-2355-5p, hsa-miR-5047, hsa-miR-548ar-5p,
hsa-miR-203a-3p, hsa-miR-6792-3p, hsa-miR-376b-3p, hsa-miR-564, hsa-miR-27a-3p, hsa-miR-219a-5p, hsa-miR-6841-3p, hsa-miR-4660, hsa-miR-4316, hsa-miR-2117, hsa-miR-200a-3p, hsa-miR-212-3p, hsa-miR-3690, hsa-miR-4514, hsa-miR-215-3p, hsa-miR-548ad-5p, hsa-miR-5692a, hsa-miR-4725-3p, hsa-miR-1202, hsa-miR-513a-3p, hsa-miR-6085, hsa-miR-548ap-5p, hsa-miR-488-5p, hsa-miR-640, hsa-let-7f-5p,
hsa-miR-340-5p, hsa-miR-601, hsa-miR-4324, hsa-miR-1343-5p, hsa-miR-143-3p, hsa-miR-759, hsa-miR-6501-5p, hsa-miR-651-5p, hsa-miR-875-5p, hsa-miR-519c-3p, hsa-miR-199b-5p, hsa-miR-1251-3p, hsa-miR-7114-5p, hsa-miR-4775, hsa-miR-4502, hsa-miR-7155-3p, hsa-miR-16-5p, hsa-miR-379-3p, hsa-miR-548ae-3p, hsa-miR-129-2-3p, hsa-miR-3617-5p, hsa-miR-4693-3p, hsa-miR-6729-3p, hsa-miR-6507-5p, hsa-miR-582-5p,
hsa-miR-4311, hsa-miR-181c-5p, hsa-miR-517-5p, hsa-miR-3650, hsa-miR-3978, hsa-miR-4526, hsa-miR-8062, hsa-miR-346, hsa-miR-7973, hsa-miR-6504-3p, hsa-miR-3622b-5p, hsa-miR-6827-5p, hsa-miR-623, hsa-miR-510-5p, hsa-miR-142-3p, hsa-miR-30c-5p, hsa-miR-4301, hsa-miR-668-3p, hsa-miR-3156-3p, hsa-miR-3714, hsa-miR-193b-3p, hsa-miR-1183, hsa-miR-597-5p, hsa-miR-4736, hsa-miR-3660,
hsa-miR-4325, hsa-miR-4540, hsa-miR-140-5p, hsa-miR-451a, hsa-miR-520f-5p, hsa-miR-4793-5p, hsa-miR-3170, hsa-miR-585-5p, hsa-miR-142-5p, hsa-miR-3143, hsa-miR-8054, hsa-miR-6855-5p, hsa-miR-2467-5p, hsa-miR-4753-5p, hsa-miR-6133, hsa-miR-373-3p, hsa-miR-4707-3p, hsa-miR-5583-5p, hsa-miR-2276-5p, hsa-miR-4436b-5p, hsa-miR-6890-3p, hsa-miR-6079, hsa-miR-612, hsa-miR-1185-2-3p, hsa-miR-5588-3p,
hsa-miR-381-3p, hsa-miR-6821-5p, hsa-miR-4510, hsa-miR-3120-5p, hsa-miR-3173-3p, hsa-miR-3919, hsa-miR-6873-3p, hsa-miR-4799-5p, hsa-miR-1271-3p, hsa-miR-423-3p, hsa-miR-3929, hsa-miR-4270, hsa-miR-589-3p, hsa-miR-5192, hsa-miR-146a-3p, hsa-let-7b-5p, hsa-miR-548aw, hsa-miR-4253, hsa-miR-6765-5p, hsa-miR-3606-3p, hsa-miR-5195-3p, hsa-miR-4765, hsa-miR-3190-3p, hsa-miR-7975, hsa-miR-6859-3p,
hsa-miR-7856-5p, hsa-miR-92a-3p, hsa-miR-539-3p, hsa-miR-19b-3p, hsa-let-7g-3p, hsa-miR-182-5p, hsa-miR-6720-5p, hsa-miR-4649-5p, hsa-miR-124-3p, hsa-miR-3934-5p, hsa-miR-3529-3p, hsa-miR-378a-3p, hsa-miR-6831-5p, hsa-miR-488-3p, hsa-miR-1304-5p, hsa-miR-23b-5p, hsa-miR-4472, hsa-miR-376c-3p, hsa-miR-516a-3p, hsa-miR-6818-5p, hsa-miR-375-3p, hsa-miR-1245b-5p, hsa-miR-6515-5p, hsa-miR-383-3p, hsa-miR-2909,
hsa-miR-6836-5p, hsa-miR-1277-5p, hsa-miR-516b-5p, hsa-miR-520b-3p, hsa-miR-520a-3p, hsa-miR-570-3p, hsa-miR-3150b-3p, hsa-miR-1224-3p, hsa-miR-1226-3p, hsa-miR-542-3p, hsa-miR-4458, hsa-miR-6081, hsa-miR-634, hsa-miR-4284, hsa-miR-4650-5p, hsa-miR-6788-5p, hsa-miR-7977, hsa-miR-3916, hsa-miR-4469, hsa-miR-377-5p, hsa-miR-892b, hsa-miR-671-5p, hsa-miR-3672, hsa-miR-212-5p, hsa-miR-1296-5p,
hsa-miR-5000-5p, hsa-miR-193a-3p, hsa-miR-507, hsa-miR-1208, hsa-miR-6786-3p, hsa-miR-200b-3p, hsa-miR-492, hsa-miR-335-3p, hsa-miR-152-3p, hsa-miR-23c, hsa-miR-4689, hsa-miR-5001-3p, hsa-miR-149-5p, hsa-miR-6124, hsa-miR-4656, hsa-miR-627-3p, hsa-miR-3616-5p, hsa-miR-4263, hsa-miR-6889-5p, hsa-miR-6792-5p, hsa-miR-6088, hsa-miR-518d-5p, hsa-miR-548e-3p, hsa-miR-3674, hsa-miR-524-5p,
hsa-miR-372-5p, hsa-miR-4643, hsa-miR-764, hsa-miR-18a-3p, hsa-miR-4642, hsa-miR-4432, hsa-miR-8081, hsa-miR-4760-5p, hsa-miR-5010-3p, hsa-miR-6893-3p, hsa-miR-4760-3p, hsa-miR-4654, hsa-miR-4666a-3p, hsa-miR-4709-3p, hsa-miR-194-5p, hsa-miR-92a-2-5p, hsa-miR-6516-5p, hsa-miR-6808-5p, hsa-miR-3129-5p, hsa-miR-887-5p, hsa-miR-302b-3p, hsa-miR-6846-3p, hsa-miR-4772-3p, hsa-miR-485-3p, hsa-miR-34c-5p,
hsa-miR-6722-3p, hsa-miR-6728-5p, hsa-miR-125a-5p, hsa-miR-3529-5p, hsa-miR-1298-5p, hsa-miR-6871-5p, hsa-miR-6879-5p, hsa-miR-216a-5p, hsa-miR-935, hsa-miR-5584-5p, hsa-miR-1250-3p, hsa-miR-514a-5p, hsa-miR-4778-5p, hsa-miR-15a-5p, hsa-miR-6786-5p, hsa-miR-493-5p, hsa-miR-3614-5p, hsa-miR-3944-5p, hsa-miR-940, hsa-miR-766-3p, hsa-miR-548aq-5p, hsa-miR-4719, hsa-miR-5003-5p, hsa-miR-6834-5p, hsa-miR-125b-5p,
hsa-miR-4304, hsa-miR-4762-5p, hsa-miR-3941, hsa-miR-4665-5p, hsa-miR-573, hsa-miR-6807-5p, hsa-miR-363-3p, hsa-miR-519a-3p, hsa-miR-384, hsa-miR-122-5p, hsa-miR-557, hsa-miR-181d-5p, hsa-miR-625-5p, hsa-miR-138-1-3p, hsa-miR-328-5p, hsa-miR-3160-5p, hsa-miR-3135b, hsa-miR-4680-3p, hsa-miR-889-3p, hsa-miR-590-3p, hsa-miR-181b-3p, hsa-miR-371b-5p, hsa-miR-20b-3p, hsa-miR-4747-5p, hsa-miR-4692,
hsa-miR-425-3p, hsa-miR-548ag, hsa-miR-4668-3p, hsa-miR-192-5p, hsa-miR-4279, hsa-miR-3122, hsa-miR-4512, hsa-miR-4524a-3p, hsa-miR-2110, hsa-miR-93-5p, hsa-miR-7159-5p, hsa-miR-330-5p, hsa-miR-3934-3p, hsa-miR-512-5p, hsa-miR-27a-5p, hsa-miR-424-5p, hsa-miR-6738-5p, hsa-miR-23b-3p, hsa-miR-216b-5p, hsa-miR-654-5p, hsa-miR-548h-5p, hsa-miR-6875-3p, hsa-miR-5700, hsa-miR-320b, hsa-miR-6864-3p,
hsa-miR-4718, hsa-miR-3147, hsa-miR-4802-3p, hsa-miR-221-3p, hsa-miR-4795-3p, hsa-miR-19a-3p, hsa-miR-615-3p, hsa-miR-4697-5p, hsa-miR-409-5p, hsa-miR-21-3p, hsa-miR-196b-3p, hsa-miR-6128, hsa-miR-184, hsa-miR-6514-3p, hsa-miR-3913-5p, hsa-miR-1537-3p, hsa-miR-6888-5p, hsa-miR-548t-5p, hsa-miR-125a-3p, hsa-miR-4305, hsa-miR-6817-5p, hsa-miR-675-5p, hsa-miR-411-3p, hsa-miR-7113-3p, hsa-let-7i-5p,
hsa-miR-3691-3p, hsa-miR-325, hsa-miR-200b-5p, hsa-miR-297, hsa-miR-548ap-3p, hsa-miR-374c-5p, hsa-miR-4777-5p, hsa-miR-3199, hsa-miR-18a-5p, hsa-miR-518a-5p, hsa-miR-6129, hsa-miR-3692-5p, hsa-miR-548j-3p, hsa-miR-1273h-5p, hsa-miR-4759, hsa-miR-376a-3p, hsa-miR-509-5p, hsa-miR-365b-5p, hsa-miR-4433b-3p, hsa-miR-4678, hsa-miR-7109-3p, hsa-miR-520h, hsa-miR-4490, hsa-miR-6842-3p, hsa-miR-3150a-3p,
hsa-miR-548j-5p, hsa-miR-21-5p, hsa-miR-3187-5p, hsa-miR-4779, hsa-miR-6832-3p, hsa-miR-548an, hsa-miR-7151-3p, hsa-miR-4761-3p, hsa-miR-4999-5p, hsa-miR-4418, hsa-miR-216a-3p, hsa-miR-592, hsa-miR-7162-5p, hsa-miR-548g-5p, hsa-miR-5683, hsa-miR-5787, hsa-miR-1200, hsa-miR-4714-5p, hsa-miR-7106-5p, hsa-miR-3138, hsa-miR-548b-5p, hsa-miR-1914-3p, hsa-miR-4745-5p, hsa-miR-548y, hsa-miR-1305,
hsa-miR-3622a-3p, hsa-miR-374b-5p, hsa-miR-1231, hsa-miR-6811-3p, hsa-miR-550b-2-5p, hsa-miR-4328, hsa-miR-4797-3p, hsa-miR-4264, hsa-miR-548l, hsa-miR-6790-3p, hsa-miR-519b-3p, hsa-miR-3619-3p, hsa-let-7a-5p, hsa-miR-6758-5p, hsa-miR-641, hsa-miR-5088-3p, hsa-miR-6810-5p, hsa-miR-193b-5p, hsa-miR-1303, hsa-miR-744-3p, hsa-miR-1255b-2-3p, hsa-miR-130a-5p, hsa-miR-5586-3p, hsa-miR-8052, hsa-miR-548m,
hsa-miR-4731-5p, hsa-miR-4286, hsa-miR-98-3p, hsa-miR-548am-5p, hsa-miR-2054, hsa-miR-412-3p, hsa-miR-339-5p, hsa-miR-29b-3p, hsa-miR-6769b-5p, hsa-miR-3662, hsa-miR-6731-5p, hsa-miR-770-5p, hsa-miR-4425, hsa-miR-7705, hsa-miR-302e, hsa-miR-3922-5p, hsa-miR-3144-3p, hsa-miR-6885-5p, hsa-miR-3664-3p, hsa-miR-421, hsa-miR-647, hsa-miR-4729, hsa-miR-5094, hsa-miR-3169, hsa-miR-221-5p,
hsa-miR-1228-3p, hsa-miR-4659a-3p, hsa-miR-4467, hsa-miR-3927-3p, hsa-miR-17-5p, hsa-miR-491-5p, hsa-miR-4635, hsa-miR-4672, hsa-miR-3175, hsa-miR-4723-3p, hsa-miR-4764-3p, hsa-miR-4465, hsa-miR-4641, hsa-miR-4695-3p, hsa-miR-8063, hsa-miR-3136-5p, hsa-miR-4722-5p, hsa-miR-616-5p, hsa-miR-6882-5p, hsa-miR-578, hsa-miR-520d-5p, hsa-miR-1255b-5p, hsa-miR-1976, hsa-miR-5590-3p, hsa-miR-6730-5p,
hsa-miR-548ar-3p, hsa-miR-32-5p, hsa-miR-3936, hsa-miR-3184-5p, hsa-miR-7160-5p, hsa-miR-519b-5p, hsa-miR-7150, hsa-miR-6828-5p, hsa-miR-6751-5p, hsa-miR-3688-5p, hsa-miR-7849-3p, hsa-miR-6132, hsa-miR-571, hsa-miR-548aa, hsa-miR-555, hsa-miR-6870-5p, hsa-miR-676-5p, hsa-miR-143-5p, hsa-miR-502-3p, hsa-miR-767-5p, hsa-miR-591, hsa-miR-6787-3p, hsa-miR-6778-3p, hsa-miR-4695-5p, hsa-miR-30d-3p,
hsa-miR-409-3p, hsa-miR-4758-5p, hsa-miR-4534, hsa-miR-6755-5p, hsa-miR-217-5p, hsa-miR-6858-5p, hsa-miR-4706, hsa-miR-1-5p, hsa-miR-5681b, hsa-miR-92b-5p, hsa-miR-6741-3p, hsa-miR-6780a-5p, hsa-miR-4516, hsa-miR-570-5p, hsa-miR-154-5p, hsa-miR-224-3p, hsa-miR-4742-3p, hsa-miR-3180-3p, hsa-miR-5582-3p, hsa-miR-154-3p, hsa-miR-7109-5p, hsa-miR-5583-3p, hsa-miR-6134, hsa-miR-3616-3p, hsa-miR-6859-5p,
hsa-miR-8082, hsa-miR-499a-3p, hsa-miR-98-5p, hsa-miR-10b-5p, hsa-miR-4487, hsa-miR-4486, hsa-miR-6796-5p, hsa-miR-6083, hsa-miR-6894-5p, hsa-miR-17-3p, hsa-miR-1268b, hsa-miR-3127-5p, hsa-miR-548t-3p, hsa-miR-618, hsa-miR-9-5p, hsa-miR-1199-3p, hsa-miR-502-5p, hsa-miR-324-5p, hsa-miR-4762-3p, hsa-miR-155-3p, hsa-miR-338-5p, hsa-miR-5696, hsa-miR-324-3p, hsa-miR-1246, hsa-miR-4257,
hsa-miR-188-5p, hsa-miR-183-5p, hsa-miR-6815-5p, hsa-miR-4452, hsa-miR-7-1-3p, hsa-miR-4732-5p, hsa-miR-520f-3p, hsa-miR-653-5p, hsa-miR-371a-5p, hsa-miR-3121-3p, hsa-miR-449b-3p, hsa-miR-190a-3p, hsa-miR-6833-5p, hsa-miR-5580-3p, hsa-miR-6851-5p, hsa-miR-1307-3p, hsa-miR-490-5p, hsa-miR-767-3p, hsa-miR-370-5p, hsa-miR-1296-3p, hsa-miR-6511a-5p, hsa-miR-4704-5p, hsa-miR-3194-5p, hsa-miR-5682, hsa-miR-1193,
hsa-miR-873-3p, hsa-miR-548c-3p, hsa-miR-6780b-5p, hsa-miR-1227-3p, hsa-miR-302c-5p, hsa-miR-548o-5p, hsa-miR-1279, hsa-miR-8083, hsa-miR-4791, hsa-miR-6840-3p, hsa-miR-4427, hsa-miR-323a-5p, hsa-miR-210-3p, hsa-miR-6752-5p, hsa-miR-106b-5p, hsa-miR-5571-5p, hsa-miR-3667-3p, hsa-miR-20a-5p, hsa-miR-1252-5p, hsa-miR-5692b, hsa-miR-4271, hsa-miR-548u, hsa-miR-129-5p, hsa-miR-6734-5p, hsa-miR-363-5p,
hsa-miR-655-3p, hsa-miR-3188, hsa-miR-6881-3p, hsa-miR-148b-3p, hsa-miR-183-3p, hsa-miR-30e-3p, hsa-miR-150-3p, hsa-miR-486-3p, hsa-miR-6891-5p, hsa-miR-19b-2-5p, hsa-miR-3975, hsa-miR-6745, hsa-miR-34b-3p, hsa-miR-498-5p, hsa-miR-5004-3p, hsa-miR-196a-5p, hsa-miR-1251-5p, hsa-miR-155-5p, hsa-miR-6805-5p, hsa-miR-559, hsa-miR-1285-3p, hsa-miR-4690-3p, hsa-miR-30a-3p, hsa-miR-4699-3p, hsa-miR-6849-3p,
hsa-miR-376a-5p, hsa-miR-5093, hsa-miR-370-3p, hsa-miR-4773, hsa-miR-548x-5p, hsa-miR-1908-3p, hsa-miR-29c-3p, hsa-miR-3937, hsa-miR-4480, hsa-miR-146b-5p, hsa-miR-362-3p, hsa-miR-504-3p, hsa-miR-548ay-5p, hsa-miR-150-5p, hsa-miR-190a-5p, hsa-miR-27b-3p, hsa-miR-130b-3p, hsa-miR-4518, hsa-miR-122-3p, hsa-miR-5589-3p, hsa-miR-6856-5p, hsa-miR-3679-3p, hsa-miR-520g-3p, hsa-miR-642b-3p, hsa-miR-5589-5p,
hsa-miR-3686, hsa-miR-3671, hsa-miR-6127, hsa-miR-6773-3p, hsa-miR-4783-5p, hsa-miR-659-5p, hsa-miR-3145-5p, hsa-miR-15b-5p, hsa-miR-4539, hsa-miR-1247-5p, hsa-miR-181a-5p, hsa-miR-4517, hsa-miR-6507-3p, hsa-miR-6769a-5p, hsa-miR-6771-5p, hsa-miR-329-3p, hsa-miR-9-3p, hsa-miR-802, hsa-let-7g-5p, hsa-miR-3125, hsa-miR-943, hsa-miR-99b-3p, hsa-miR-466, hsa-miR-6750-5p, hsa-miR-1909-3p,
hsa-miR-219b-5p, hsa-miR-4789-5p, hsa-miR-1470, hsa-miR-613, hsa-miR-6780a-3p, hsa-miR-2277-3p, hsa-miR-3692-3p, hsa-miR-522-3p, hsa-miR-3618, hsa-miR-3938, hsa-miR-214-5p, hsa-miR-5697, hsa-miR-548k, hsa-miR-873-5p, hsa-miR-3201, hsa-miR-3185, hsa-miR-506-5p, hsa-miR-548d-5p, hsa-miR-3123, hsa-miR-6841-5p, hsa-miR-515-5p, hsa-miR-369-3p, hsa-miR-4793-3p, hsa-miR-550a-3-5p, hsa-miR-1266-5p,
hsa-miR-4776-5p, hsa-miR-6736-3p, hsa-miR-3684, hsa-miR-6742-5p, hsa-miR-3681-3p, hsa-miR-6086, hsa-miR-4455, hsa-miR-1237-5p, hsa-miR-33b-5p, hsa-miR-501-3p, hsa-miR-2681-5p, hsa-miR-106a-5p, hsa-miR-6736-5p, hsa-miR-4646-5p, hsa-miR-1301-3p, hsa-miR-548bb-5p, hsa-miR-6872-3p, hsa-miR-7853-5p, hsa-miR-205-3p, hsa-miR-107, hsa-miR-6768-3p, hsa-miR-1911-5p, hsa-miR-4511, hsa-miR-8076, hsa-miR-4261,
hsa-miR-203b-3p, hsa-miR-1261, hsa-miR-3163, hsa-miR-450b-5p, hsa-miR-6848-5p, hsa-miR-199a-3p, hsa-miR-4307, hsa-miR-3960, hsa-miR-1185-1-3p, hsa-miR-365a-3p, hsa-miR-4434, hsa-miR-211-5p, hsa-miR-4280, hsa-miR-30b-3p, hsa-miR-1293, hsa-miR-934, hsa-miR-29a-5p, hsa-miR-1245a, hsa-miR-5004-5p, hsa-miR-7154-3p, hsa-miR-4306, hsa-miR-6777-5p, hsa-miR-3157-5p, hsa-miR-548f-5p, hsa-miR-4784,
hsa-miR-511-3p, hsa-miR-6727-3p, hsa-miR-629-3p, hsa-miR-3652, hsa-miR-6793-3p, hsa-miR-4666b, hsa-miR-544b, hsa-miR-5680, hsa-miR-4728-5p, hsa-miR-296-3p, hsa-miR-372-3p, hsa-miR-874-3p, hsa-miR-425-5p, hsa-miR-3680-3p, hsa-miR-29b-1-5p, hsa-miR-519a-5p, hsa-miR-452-5p, hsa-miR-660-3p, hsa-miR-572, hsa-miR-218-5p, hsa-miR-586, hsa-miR-5585-3p, hsa-miR-1972, hsa-miR-4254, hsa-miR-6816-5p,
hsa-miR-25-3p, hsa-miR-30b-5p, hsa-miR-6866-3p, hsa-miR-4474-3p, hsa-miR-3162-3p, hsa-miR-6749-3p, hsa-miR-4677-3p, hsa-miR-7161-3p, hsa-miR-6740-5p, hsa-miR-6743-5p, hsa-miR-4733-3p, hsa-miR-6512-5p, hsa-miR-4698, hsa-miR-4260, hsa-miR-4471, hsa-miR-4735-3p, hsa-miR-576-5p, hsa-miR-378a-5p, hsa-miR-1321, hsa-miR-3151-5p, hsa-miR-7157-5p, hsa-miR-4769-5p, hsa-miR-4710, hsa-miR-3691-5p, hsa-miR-3972,
hsa-miR-6865-5p, hsa-miR-6808-3p, hsa-miR-885-3p, hsa-miR-6885-3p, hsa-miR-7158-3p, hsa-miR-4506, hsa-miR-3925-5p, hsa-miR-548a-5p, hsa-miR-4292, hsa-miR-656-3p, hsa-miR-7515, hsa-miR-6829-3p, hsa-miR-5684, hsa-miR-520a-5p, hsa-let-7f-2-3p, hsa-miR-6512-3p, hsa-miR-8485, hsa-miR-4453, hsa-miR-6760-3p, hsa-miR-523-5p, hsa-miR-619-5p, hsa-miR-149-3p, hsa-miR-1256, hsa-miR-126-3p, hsa-miR-4639-3p,
hsa-miR-487a-3p, hsa-miR-6770-3p, hsa-miR-4447, hsa-miR-31-5p, hsa-miR-6871-3p, hsa-miR-371b-3p, hsa-miR-6825-5p, hsa-miR-1238-5p, hsa-miR-7108-5p, hsa-miR-6862-5p, hsa-miR-4756-5p, hsa-miR-32-3p, hsa-miR-451b, hsa-miR-619-3p, hsa-miR-583, hsa-miR-6734-3p, hsa-miR-126-5p, hsa-miR-642a-5p, hsa-miR-124-5p, hsa-miR-6499-3p, hsa-miR-19a-5p, hsa-miR-6883-5p, hsa-miR-6772-5p, hsa-miR-6789-3p, hsa-miR-410-3p,
hsa-miR-3666, hsa-miR-516b-3p, hsa-miR-648, hsa-miR-548ak, hsa-miR-6513-3p, hsa-miR-4481, hsa-miR-6875-5p, hsa-miR-4505, hsa-miR-432-5p, hsa-miR-122b-3p, hsa-miR-718, hsa-miR-204-3p, hsa-miR-6747-3p, hsa-miR-6884-5p, hsa-miR-6853-5p, hsa-miR-4776-3p, hsa-miR-450a-1-3p, hsa-miR-622, hsa-miR-7112-3p, hsa-miR-6770-5p, hsa-miR-4297, hsa-miR-382-3p, hsa-miR-3675-3p, hsa-miR-3658, hsa-miR-8079,
hsa-miR-1268a, hsa-miR-1294, hsa-miR-185-5p, hsa-miR-3682-5p, hsa-miR-4433a-5p, hsa-miR-4696, hsa-miR-526b-5p, hsa-miR-567, hsa-miR-4667-3p, hsa-miR-6794-5p, hsa-miR-4638-5p, hsa-miR-136-3p, hsa-miR-3689c, hsa-miR-8073, hsa-miR-600, hsa-miR-628-3p, hsa-miR-6809-3p, hsa-miR-431-5p, hsa-miR-483-3p, hsa-miR-195-5p, hsa-miR-665, hsa-miR-518f-5p, hsa-miR-4685-5p, hsa-miR-4691-5p, hsa-miR-505-3p,
hsa-miR-6754-5p, hsa-miR-5011-5p, hsa-miR-136-5p, hsa-miR-1468-3p, hsa-miR-2114-5p, hsa-miR-4711-5p, hsa-miR-105-5p, hsa-miR-3064-3p, hsa-miR-1-3p, hsa-miR-4727-5p, hsa-miR-130a-3p, hsa-miR-664b-3p, hsa-miR-3943, hsa-miR-1827, hsa-miR-335-5p, hsa-miR-548b-3p, hsa-miR-5189-5p, hsa-miR-574-3p, hsa-miR-4691-3p, hsa-miR-4722-3p, hsa-miR-6804-5p, hsa-miR-548aj-5p, hsa-miR-1252-3p, hsa-miR-100-5p, hsa-miR-5010-5p,
hsa-miR-642b-5p, hsa-miR-6867-5p, hsa-miR-6791-3p, hsa-miR-526b-3p, hsa-miR-130b-5p, hsa-miR-219a-1-3p, hsa-miR-519d-3p, hsa-miR-4276, hsa-miR-4755-5p, hsa-miR-302b-5p, hsa-let-7f-1-3p, hsa-miR-551b-5p, hsa-miR-651-3p, hsa-miR-34a-5p, hsa-miR-24-3p, hsa-miR-320a-3p, hsa-miR-205-5p, hsa-miR-8060, hsa-miR-7156-3p, hsa-miR-6883-3p, hsa-miR-548ah-3p, hsa-miR-8064, hsa-miR-4688, hsa-miR-548az-5p, hsa-miR-147a,
hsa-miR-6779-5p, hsa-miR-548am-3p, hsa-miR-593-5p, hsa-miR-5187-5p, hsa-miR-128-3p, hsa-miR-595, hsa-miR-33a-5p, hsa-miR-4537, hsa-miR-454-3p, hsa-miR-4670-3p, hsa-miR-3918, hsa-miR-549a-3p, hsa-miR-484, hsa-miR-3065-3p, hsa-miR-506-3p, hsa-miR-30d-5p, hsa-miR-144-3p, hsa-miR-6893-5p, hsa-miR-1248, hsa-miR-4701-3p, hsa-miR-20b-5p, hsa-miR-6721-5p, hsa-miR-4433a-3p, hsa-miR-520d-3p, hsa-miR-377-3p,
hsa-miR-6798-5p, hsa-miR-6847-3p, hsa-miR-1299, hsa-miR-1249-5p, hsa-miR-7110-3p, hsa-miR-4711-3p, hsa-miR-196b-5p, hsa-miR-4716-3p, hsa-miR-4530, hsa-miR-5189-3p, hsa-miR-6846-5p, hsa-miR-6887-5p, hsa-miR-93-3p, hsa-miR-6813-5p, hsa-miR-522-5p, hsa-miR-148a-3p, hsa-miR-4428, hsa-miR-6761-5p, hsa-let-7b-3p, hsa-miR-1290, hsa-miR-2276-3p, hsa-miR-1224-5p, hsa-miR-3065-5p, hsa-miR-525-5p, hsa-miR-30c-2-3p,
hsa-miR-4639-5p, hsa-miR-624-5p, hsa-miR-429, hsa-miR-548ba, hsa-miR-139-5p, hsa-miR-6866-5p, hsa-miR-519c-5p, hsa-miR-4420, hsa-miR-197-3p, hsa-miR-543, hsa-miR-7852-3p, hsa-miR-8087, hsa-miR-1262, hsa-miR-3665, hsa-miR-3154, hsa-miR-6516-3p, hsa-miR-5698, hsa-miR-331-3p, hsa-miR-6817-3p, hsa-miR-888-3p, hsa-miR-365a-5p, hsa-miR-6854-5p, hsa-miR-5089-3p, hsa-miR-6821-3p, hsa-miR-6763-5p,
hsa-miR-6789-5p, hsa-miR-4295, hsa-miR-6867-3p, hsa-miR-320d, hsa-miR-3157-3p, hsa-miR-6838-5p, hsa-miR-3142, hsa-miR-4519, hsa-miR-548c-5p, hsa-miR-670-3p, hsa-miR-4274, hsa-miR-3659, hsa-miR-494-3p, hsa-miR-505-5p, hsa-miR-493-3p, hsa-miR-186-5p, hsa-miR-550a-5p, hsa-miR-541-3p, hsa-miR-99a-5p, hsa-miR-1288-5p, hsa-miR-527, hsa-miR-6857-5p, hsa-miR-7847-3p, hsa-miR-3161, hsa-miR-6797-5p,
hsa-miR-545-3p, hsa-let-7d-5p, hsa-miR-145-5p, hsa-miR-3196, hsa-miR-34c-3p, hsa-miR-3681-5p, hsa-miR-16-1-3p, hsa-miR-211-3p, hsa-miR-513c-3p, hsa-miR-574-5p, hsa-miR-4774-5p, hsa-miR-1537-5p, hsa-let-7a-2-3p, hsa-miR-3911, hsa-miR-3605-5p, hsa-miR-6758-3p, hsa-miR-500a-5p, hsa-miR-6715a-3p, hsa-miR-4435, hsa-miR-301b-3p, hsa-miR-6803-5p, hsa-miR-4713-5p, hsa-miR-6766-5p, hsa-miR-598-3p, hsa-miR-26b-5p,
hsa-miR-223-5p, hsa-miR-4756-3p, hsa-miR-222-5p, hsa-miR-132-3p, hsa-miR-26a-1-3p, hsa-miR-6729-5p, hsa-miR-4438, hsa-miR-607, hsa-miR-520e-3p, hsa-miR-548a-3p, hsa-miR-744-5p, hsa-miR-4659b-3p, hsa-miR-7850-5p, hsa-miR-7161-5p, hsa-miR-5590-5p, hsa-miR-3622b-3p, hsa-let-7a-3p, hsa-miR-6760-5p, hsa-miR-6506-5p, hsa-miR-483-5p, hsa-miR-5190, hsa-miR-4770, hsa-miR-5197-3p, hsa-miR-29c-5p, hsa-miR-4262,
hsa-miR-4739, hsa-miR-4468, hsa-miR-6865-3p, hsa-miR-765, hsa-miR-122b-5p, hsa-miR-548au-5p, hsa-miR-4441, hsa-miR-5186, hsa-miR-4478, hsa-miR-3615, hsa-miR-548as-5p, hsa-miR-548av-5p, hsa-miR-202-3p, hsa-miR-22-3p, hsa-miR-545-5p, hsa-miR-4671-3p, hsa-miR-5703, hsa-miR-7155-5p, hsa-miR-5194, hsa-miR-222-3p, hsa-miR-3611, hsa-miR-1270, hsa-miR-3192-5p, hsa-miR-6716-5p, hsa-miR-6886-5p,
hsa-miR-4708-5p, hsa-miR-877-3p, hsa-miR-520c-5p, hsa-miR-6787-5p, hsa-miR-1207-5p, hsa-miR-326, hsa-miR-3148, hsa-miR-4430, hsa-miR-875-3p, hsa-miR-3689d, hsa-miR-8055, hsa-miR-4524b-3p, hsa-miR-4258, hsa-miR-23a-5p, hsa-miR-499a-5p, hsa-miR-4703-3p, hsa-miR-8059, hsa-miR-6830-5p, hsa-miR-3129-3p, hsa-miR-371a-3p, hsa-miR-3189-3p, hsa-miR-128-1-5p, hsa-miR-6073, hsa-let-7c-3p, hsa-miR-1238-3p,
hsa-miR-1225-3p, hsa-miR-5579-3p, hsa-miR-5196-5p, hsa-miR-4724-5p, hsa-miR-3117-3p, hsa-miR-379-5p, hsa-miR-338-3p, hsa-miR-526a-5p, hsa-miR-4287, hsa-miR-3612, hsa-miR-30c-1-3p, hsa-miR-449a, hsa-miR-302f, hsa-miR-548i, hsa-miR-137-3p, hsa-miR-6872-5p, hsa-miR-6757-3p, hsa-miR-6799-5p, hsa-miR-599, hsa-miR-3661, hsa-miR-300, hsa-miR-4680-5p, hsa-miR-1275, hsa-miR-7-5p, hsa-miR-3689a-3p,
hsa-miR-877-5p, hsa-miR-26a-5p, hsa-miR-199b-3p, hsa-miR-302c-3p, hsa-miR-1255a, hsa-miR-655-5p, hsa-miR-5693, hsa-miR-539-5p, hsa-miR-3973, hsa-miR-4764-5p, hsa-miR-6860, hsa-miR-487b-5p, hsa-miR-204-5p, hsa-miR-4483, hsa-miR-1910-3p, hsa-miR-188-3p, hsa-miR-331-5p, hsa-miR-650, hsa-miR-4266, hsa-miR-3130-3p, hsa-miR-224-5p, hsa-miR-6785-5p, hsa-miR-432-3p, hsa-miR-6873-5p, hsa-miR-6738-3p,
hsa-miR-134-5p, hsa-miR-4255, hsa-miR-512-3p, hsa-miR-4659b-5p, hsa-miR-8072, hsa-miR-2861, hsa-miR-550a-3p, hsa-miR-5006-3p, hsa-miR-448, hsa-miR-4291, hsa-miR-6804-3p, hsa-miR-6849-5p, hsa-miR-885-5p, hsa-miR-487b-3p, hsa-miR-6826-5p, hsa-miR-548as-3p, hsa-miR-942-5p, hsa-miR-4717-5p, hsa-miR-6777-3p, hsa-miR-3924, hsa-miR-4504, hsa-miR-4684-5p, hsa-miR-4268, hsa-miR-4448, hsa-miR-6869-5p,
hsa-miR-8085, hsa-miR-5193, hsa-miR-147b-3p, hsa-miR-4508, hsa-miR-624-3p, hsa-miR-6879-3p, hsa-miR-4778-3p, hsa-miR-509-3-5p, hsa-miR-939-5p, hsa-miR-4252, hsa-miR-663a, hsa-miR-450a-2-3p, hsa-miR-301a-3p, hsa-miR-4789-3p, hsa-miR-1276, hsa-miR-4769-3p, hsa-miR-4314, hsa-miR-4795-5p, hsa-miR-548w, hsa-miR-4749-5p, hsa-miR-6502-3p, hsa-miR-5196-3p, hsa-miR-7111-5p, hsa-miR-4741, hsa-miR-6886-3p,
hsa-miR-631, hsa-miR-3119, hsa-miR-1226-5p, hsa-miR-2392, hsa-miR-6077, hsa-miR-766-5p, hsa-miR-519d-5p, hsa-miR-5572, hsa-miR-501-5p, hsa-miR-200c-3p, hsa-miR-3613-3p, hsa-miR-181b-2-3p, hsa-miR-4525, hsa-miR-1264, hsa-miR-876-5p, hsa-miR-181b-5p, hsa-miR-433-3p, hsa-miR-18b-5p, hsa-miR-520g-5p, hsa-miR-3126-5p, hsa-miR-584-5p, hsa-miR-33a-3p, hsa-miR-106a-3p, hsa-miR-6800-5p, hsa-miR-6838-3p,
hsa-miR-378g, hsa-miR-497-5p, hsa-miR-769-5p, hsa-miR-532-3p, hsa-miR-8061, hsa-miR-485-5p, hsa-miR-2116-3p, hsa-miR-5692c, hsa-miR-29a-3p, hsa-miR-520c-3p, hsa-miR-642a-3p, hsa-miR-5187-3p, hsa-miR-548ae-5p, hsa-miR-1244, hsa-miR-4644, hsa-miR-4450, hsa-miR-4267, hsa-miR-548e-5p, hsa-miR-3183, hsa-miR-382-5p, hsa-miR-4738-3p, hsa-miR-153-5p, hsa-miR-5002-3p, hsa-miR-1908-5p, hsa-miR-7-2-3p,
hsa-miR-518e-5p, hsa-miR-487a-5p, hsa-miR-3120-3p, hsa-miR-2115-5p, hsa-miR-4782-5p, hsa-miR-579-3p, hsa-miR-4712-5p, hsa-miR-101-3p, hsa-miR-500b-3p, hsa-miR-4310, hsa-miR-890, hsa-miR-922, hsa-miR-30e-5p, hsa-miR-944, hsa-miR-23a-3p, hsa-miR-4685-3p, hsa-miR-548ab, hsa-miR-585-3p, hsa-miR-664a-3p, hsa-miR-215-5p, hsa-miR-6791-5p, hsa-miR-7851-3p, hsa-miR-6835-3p, hsa-miR-185-3p, hsa-miR-92b-3p,
hsa-miR-6848-3p, hsa-miR-3180, hsa-miR-1915-5p, hsa-miR-361-3p, hsa-miR-4768-3p, hsa-miR-3124-3p, hsa-miR-4662a-3p, hsa-miR-6795-5p, hsa-miR-6769b-3p, hsa-miR-10a-5p, hsa-miR-891b, hsa-miR-6074, hsa-miR-6732-3p, hsa-miR-495-5p, hsa-miR-141-3p, hsa-miR-1253, hsa-miR-374a-5p, hsa-miR-7154-5p, hsa-miR-548ai, hsa-miR-455-3p, hsa-miR-6835-5p, hsa-miR-302a-3p, hsa-miR-103a-3p, hsa-miR-4538, hsa-miR-1297,
hsa-miR-30a-5p, hsa-miR-219b-3p, hsa-miR-6130, hsa-miR-3685, hsa-miR-454-5p, hsa-miR-548az-3p, hsa-miR-4632-3p, hsa-miR-5581-5p, hsa-miR-4753-3p, hsa-miR-5685, hsa-miR-7111-3p, hsa-miR-3190-5p, hsa-miR-141-5p, hsa-miR-3646, hsa-miR-6806-5p, hsa-miR-6505-5p, hsa-miR-214-3p, hsa-miR-28-5p, hsa-miR-96-5p, hsa-miR-129-1-3p, hsa-miR-548ah-5p, hsa-miR-373-5p, hsa-miR-6715b-3p, hsa-miR-4735-5p, hsa-miR-938,
hsa-miR-6832-5p, hsa-miR-8068, hsa-miR-6845-3p, hsa-miR-29b-2-5p, hsa-miR-3649, hsa-miR-3134, hsa-miR-367-3p, hsa-miR-6878-5p, hsa-miR-9500, hsa-miR-6892-3p, hsa-miR-302d-5p, hsa-miR-548x-3p, hsa-miR-6090, hsa-miR-4318, hsa-miR-206, hsa-miR-891a-3p, hsa-miR-499b-3p, hsa-miR-4675, hsa-miR-423-5p, hsa-let-7e-5p, hsa-miR-4763-3p, hsa-miR-3167, hsa-miR-2278, hsa-miR-4686, hsa-miR-19b-1-5p,
hsa-miR-6822-5p, hsa-miR-4439
